Transcription factor: USF3 (upstream transcription factor family member 3)
Species: Homo sapiens
Database: ChEA3 tissue library, retina
Content: genes co-expressed with the factor in samples of this tissue

Co-expressed genes (300):
CNOT4, KAT6A, PHC3, KMT2C, FAM193A, RUNX1T1, MAGI2, SIK3, MBD5, PCLO, GIGYF2, UBN2, LMLN, MAP3K13, ARNT, PREX2, ARHGAP32, ARID2, TET2, AAK1, PRDM2, BMPR2, INO80D, ATXN7, ANKRD17,
JMJD1C, HIPK2, SPATA6, SETD2, WIPF3, NCOA1, HMBOX1, CLASP1, POU2F1, CBLL1, ANKS1B, AVL9, C2CD3, HERPUD2, RAPGEF2, SENP5, NCOA2, BICRAL, RP11-1277A3.2, ZNF33A, CLOCK, FAM161B, PROX1, PLEKHM3, USP6NL,
ASXL2, DCHS2, HIVEP1, ARID1A, FAM76A, SIMC1, CPEB1, NUP214, TAF3, RP11-624J6.2, TACR1, HECW1, GATAD2B, CEP126, CNTNAP5, FBXO25, ARHGEF12, KAT6B, FLACC1, ASH1L, HECW2, RGPD5, ZYG11B, ZBTB20, ZNF398,
ST18, GDAP2, BSN, KSR2, USP42, SUGT1, CACNA1D, DRD2, AGO3, DNAJC16, RP1-76C18.1, TRMT10B, SHPRH, LINC01347, AKAP11, SIN3A, WAC, BOD1L1, ZNF660, PWWP2A, ANK3, BRAF, KAT7, MARCHF3, NAT16,
DOCK9, KCNC4, RERE, R3HDM2, CNTNAP2, HECTD4, AKNA, AFF1, GCC2, NRXN1, DUSP8, RPRD2, ZNF483, SCAND2P, AC006509.7, KIAA1549, NHLRC2, YLPM1, NPAT, SGIP1, PRKN, TRBV26OR9-2, PTCH1, TOGARAM1, BPTF,
ZKSCAN8, KMT2E, LRRC4C, HIVEP3, AGAP1, FRY, FNTA, PRRC2C, LASP1NB, PTCD2, ARHGEF11, LRRTM4, CHST1, STXBP1, PIKFYVE, KCNJ3, SLC4A1AP, RC3H1, ZNF385B, MAPKAPK5, KMT2A, RAD54L2, SLC35F1, TMEM108, QTMAN,
SLC13A5, FAM120B, KIN, PCDHGC4, RAB3GAP2, BLTP1, KIF1B, COBLL1, PAQR8, LATS1, SLC11A2, LRRC38, CABP1, EP300, EPB41, VCPIP1, ZNF252P, TMEM138, LDB2, NIN, DLG2, GTF2E1, TPBGL, TNR, PPP6R3,
SHANK1, FRG1HP, FAXC, TUNAR, ZNF462, SIAH3, RIC3, YPEL4, CNTFR, TTLL5, RRP8, ELMO1, CACNG3, PIK3AP1, FAM135A, ARHGEF33, SNX27, KANSL1L, ZNF608, CASZ1, FEM1C, SLC25A44, VSTM2A, HEY2, DLGAP1,
ASB8, ZEB1, RREB1, SLC35E1P1, ANKRD53, KCNQ3, TYW5, NRG4, PUM1, MAGI3, SEC14L5, KIAA1958, LSAMP, HIPK1, WDFY3, RP11-291L22.9, AK9, RPH3A, ZNF385C, CAMTA1, ARMC8, ACKR1, CTTNBP2, C1QTNF4, CHRNA2,
ZNF37BP, SECISBP2L, CACNA1C, SLC17A7, UBR2, EYA1, PRR4, FBXO48, CDR1, ASAH2, MX1, CDK5R2, SUSD6, AC026369.1, SCN8A, ADAM22, MYT1L, SOX5, UBXN2A, RBM33, PRPF38A, ZNF354C, APLF, LIN54, GPR85,
NCOR1, KCNJ10, SLC24A2, SRGAP3, ATXN2, WNK1, ALMS1, ADCY5, CYSLTR2, HYCC2, BCL2L11, EMSY, DTX1, PRRT1, ADCYAP1R1, REV3L, ZNF37A, MED13L, XPA, TMEM41A, ABCG4, SCAF11, POU6F1, CNOT2, RNFT2,
ZNF292, RP11-384K6.6, TIMM10B, SBF2, CRHR2, ELK4, AC006978.6, PLCB1, ATP1B2, LNPK, KDM7A, PDS5B, CX3CL1, ING1, PBX1, RGS7, GMEB1, SNAP91, AUTS2, SPEN, PHF3, CLMN, PEX5L, ZFHX4, KCNA4
